distal tubule development
Danio rerio, ZFIN single-gene phenotypes, by affected structure or process

The process whose specific outcome is the progression of the distal tubule over time, from its formation to the mature structure. In mammals, the distal tubule is a nephron tubule that begins at the macula densa and extends to the connecting tubule.

Identifier: GO:0072017
Parent terms: is a nephron tubule development
Child terms with annotated genes: pronephric distal tubule development (1); distal tubule morphogenesis (1)
Aspect: biological process

Genes whose perturbation gives this phenotype (1):
- tnnt2a (troponin T type 2a (cardiac)): (arrested) sqet11Et + MO1-tnnt2a ZDB-PUB-090112-10; (arrested) sqet33D10Et + MO1-tnnt2a (AB) ZDB-PUB-090112-10

Further genes annotated to more specific terms (1):
- efhc2 (EF-hand domain containing 2)
